Set: positive regulation of myeloid leukocyte cytokine production involved in immune response
Species: Homo sapiens
Database: Harmonizome dataset GO Biological Process Annotations
Description: Any process that modulates the rate, frequency, or extent of the production of a cytokine that contributes to the immune response. (Gene Ontology, GO_0061081)
Link: http://amigo.geneontology.org/amigo/term/GO:0061081
Set type: biological process
Association: gene-biological process associations from curated gene annotations
Measurement: association by literature curation

Genes (11):
FCER1G, BCL10, SPON2, SEMA7A, TLR2, TLR4, CD36, MIF, CD74, WNT5A, GPRC5B
